Gene set: 18285497-tableS1
Species: Homo sapiens
Database: Harmonizome dataset GeneSigDB Published Gene Signatures
Study: PMID:18285497
Link: http://genesigdb.org/genesigdb/signaturedetail.jsp?signatureId=18285497-tableS1
Set type: PubMedID
Association: gene-PubMedID associations by PubMedID of publication reporting gene signature
Measurement: association by data aggregation

Genes (390):
AAAS, ABCB4, ABCC4, ADAM17, ADAR, ADCY7, ADSL, ADSS2, AFG1L, AKAP8, AKNA, ALCAM, ALKBH8, ANKRD11, AP1AR, AP1S2, AP3M1, APEX2, APP, ARFGEF2, ARHGAP17, ARHGAP30, ARHGEF12, ARMC8, ARRB2,
ATP1B1, ATP6V0A2, ATP7A, AXL, B2M, BCL6, BFAR, BMI1, BRD1, BRD4, C1QA, C1QB, C1QC, C2orf81, C3AR1, C8B, C9orf40, C9orf72, CACNG7, CALN1, CAMK1D, CAP1, CAPG, CASP12, CCL5,
CCN1, CCSER2, CCT2, CD163, CD2BP2, CD36, CD44, CD53, CDK6, CDKN1A, CDS2, CFH, CFL1, CGNL1, CKB, CKMT2, CLASP1, CLCA1, CLK2, CMYA5, CORO1A, CORO1B, COX7A1, COX8BP, CPD,
CPEB1, CREBBP, CREG1, CRIM1, CRK, CSNK2A1, CSTB, CTNND1, CTSS, CXCL16, CXCR6, CXXC4, CYBA, CYP2C8, CYP3A7, CYRIB, CYTH4, DAG1, DCT, DDHD2, DGAT2, DHX30, DNM3, DNMBP, DOCK2,
DUSP11, EEF1AKMT1, EID1, EIF3A, EIF4E3, EIF4EBP2, EIF4G3, ELAPOR1, ELAVL1, ELF2, ELOVL6, EMC4, EMP3, ENDOG, ENHO, ENTPD5, ERRFI1, ESR1, ESRRB, FABP3, FADS1, FAM220A, FASN, FBXW11, FCER1G,
FCGR2A, FERMT3, FGF1, FILIP1L, FLCN, FMO1, FNBP1, GALNT1, GATM, GCC2, GET3, GIMAP8, GNA13, GNB1, GRK2, GSK3B, GSTM3, GTPBP8, HAMP, HAUS8, HEATR5B, HERPUD2, HJURP, HLA-A, HLA-DQA1,
HLA-DQB1, HLA-DRB5, HLTF, HOMER2, HSBP1, IDE, IFI30, IFIT2, IFNA2, IKBKG, IL13RA1, IL2RG, IL6R, INPP5K, IQGAP1, IRF2BP2, ITGA4, ITSN1, JPT2, KATNIP, KHNYN, KIF21A, KIF5B, KLK3, KNOP1,
LAD1, LAMC1, LAPTM5, LCP1, LGALS3, LGALS3BP, LILRB4, LMBRD1, LMTK2, LPIN1, LPIN2, LRMDA, LRRK1, LUC7L2, LY86, LYZ, MAFG, MAGI3, MAP4K3, MAPKAPK5, MAPT, MARF1, MASP1, MB, MBNL1,
MBTPS1, MDM2, ME1, MED15, MEF2D, MIA2, MKRN1, MLLT6, MMD2, MPRIP, MRPL19, MSN, MYCBP2, MYH1, MYH4, MYL1, MYL11, NADK, NAP1L1, NAPG, NDRG1, NECTIN2, NEDD4, NEDD9, NFKBIA,
NFKBIB, NKG7, NONO, NRIP2, OSTF1, OTUD7B, PARP10, PARP12, PARP4, PCDHGA11, PCK1, PDE4B, PDE7B, PDE9A, PDIA4, PDYN, PGAP6, PGD, PICALM, PIP5K1B, PITPNM1, PLA2G7, PLEK, PLGRKT, PLPP3,
PNISR, POFUT4, POLD4, PPAT, PRDX3, PRELP, PRPF38B, PRSS8, PSMB9, PTER, PTGER4, PTP4A3, PTPRC, PTPRE, PUM1, PVALB, QKI, RAB3IL1, RAC2, RAG2, RAPGEF4, RASGRF1, RCOR1, RCSD1, RDH16,
REEP3, RGS16, RHBDF1, RIOK3, RNF215, ROCK2, RPS6KA1, S100PBP, SCD, SEC14L4, SEMA3F, SERPINA11, SETDB1, SGMS1, SH3BGRL3, SH3GLB1, SIAH2, SLC10A3, SLC20A1, SLC22A7, SLC25A17, SLC25A36, SLC38A1, SLC39A4, SLC44A2,
SLC4A1, SLC51B, SLN, SMOC2, SMPX, SNCA, SNHG11, SOD2, SORL1, SOST, SOWAHC, SPACA3, SPI1, SPTAN1, SPTBN1, SQSTM1, SRGN, SRSF11, SRXN1, SSH2, STAT1, STK17B, STK24, STK35, STK4,
STRN3, STX16, SULT1C2, SUPT20H, TAF8, TAP1, TAX1BP1, TBC1D2B, TBCEL, TBK1, TCF19, TEX2, TGFB1, TIPE1, TLN1, TLR1, TMEM106A, TMEM184B, TMEM234, TMEM243, TMEM50A, TMSB4X, TNFAIP3, TNFAIP8, TNFRSF19,
TNFRSF1B, TNIP1, TNNC2, TNNI2, TNRC6A, TNRC6B, TOP1MT, TOR1B, TPM2, TPM4, TPR, TPRA1, TRBC2, TRIM24, TRIM28, TRIO, TRMT1L, TSPAN33, TTC7B, TTI1, TTN, UBA7, UBE2E2, USP40, VASP,
VNN3P, WASF2, WASHC4, WDR1, WNK1, XBP1, YWHAG, YWHAZ, ZC3H4, ZDHHC14, ZKSCAN3, ZMAT3, ZNF267, ZNF740, ZNRF1
